Organism: Escherichia coli K-12
Source: Gene Ontology annotations
Aspect: molecular function
Evidence codes: EXP inferred from experiment; IBA biological aspect of ancestor; IDA direct assay; IEA electronic annotation

Genes annotated directly (2):
- cysD: enables, IDA PMID:2828368; EXP PMID:8003495; IEA; IBA
- cysN: enables, IDA PMID:2828368; EXP PMID:8003495; IEA

Complexes and other annotated entities (1):
- Sulfate adenylyltransferase complex: enables, IDA PMID:2828368

GO term: sulfate adenylyltransferase (ATP) activity
Catalysis of the reaction: sulfate + ATP + H+ = adenosine 5'-phosphosulfate + diphosphate.
Identifier: GO:0004781
Synonyms: ATP:sulfate adenylyltransferase activity; sulphate adenylyltransferase (ATP) activity
Parent terms: is a sulfate adenylyltransferase activity
